Aspergillus violaceofuscus CBS 115571: curated Gene Ontology annotations
Source: UniProt-GOA
Evidence codes: EXP inferred from experiment

alanine racemase activity (molecular function, GO:0008784)
- ungC (Alanine racemase ungC): enables, EXP PMID:36715406
